Organism: Homo sapiens
Source: miEAA, miRBase Family precursor

microRNAs (4):
hsa-mir-5692c-1, hsa-mir-5692c-2, hsa-mir-5692a-1, hsa-mir-5692a-2

microRNA set: mir-5692
